Cardiofacioneurodevelopmental Syndrome
Rattus norvegicus, Rat Genome Database disease ontology annotations

Identifier: DOID:9007327
Synonyms: CFNDS
Parent terms: is a microcephaly; is a congenital heart disease; is a syndrome; is a Facies; is a Neurodevelopmental Disorders
Evidence codes: ISO sequence orthology

Genes annotated directly (1):
- Ccdc32 (coiled-coil domain containing 32): ISO from OMIM; ISO from ClinVar PMID:25741868
